# cranial nerve development

Organism: Homo sapiens
Source: Harmonizome dataset GO Biological Process Annotations 2023
Set type: biological process
Association: gene-biological process associations from curated gene annotations
Measurement: association by literature curation

The process whose specific outcome is the progression of the cranial nerves over time, from its formation to the mature structure. The cranial nerves are composed of twelve pairs of nerves that emanate from the nervous tissue of the hindbrain. These nerves are sensory, motor, or mixed in nature, and provide the motor and general sensory innervation of the head, neck and viscera. They mediate vision, hearing, olfaction and taste and carry the parasympathetic innervation of the autonomic ganglia that control visceral functions. (Gene Ontology, GO_0021545)

Genes (14):
- TIFAB (TIFA inhibitor)
- SALL1 (spalt like transcription factor 1)
- POU4F1 (POU class 4 homeobox 1)
- PAX2 (paired box 2)
- CHD7 (chromodomain helicase DNA binding protein 7)
- ERBB3 (erb-b2 receptor tyrosine kinase 3)
- CHRNB2 (cholinergic receptor nicotinic beta 2 subunit)
- TFAP2A (transcription factor AP-2 alpha)
- ACKR3 (atypical chemokine receptor 3)
- DCANP1 (dendritic cell associated nuclear protein 1)
- NEUROG1 (neurogenin 1)
- TMEM126A (transmembrane protein 126A)
- ATOH7 (atonal bHLH transcription factor 7)
- ISL1 (ISL LIM homeobox 1)

Link: http://amigo.geneontology.org/amigo/term/GO_0021545
